# ADAMTS15

Organism: Homo sapiens
Source: Harmonizome dataset Pathway Commons Protein-Protein Interactions
Set type: interacting protein
Association: protein-protein associations from low-throughput or high-throughput protein-protein interaction data
Measurement: association by data aggregation

ADAM metallopeptidase with thrombospondin type 1 motif, 15. This gene encodes a member of the ADAMTS (a disintegrin and metalloproteinase with thrombospondin motifs) protein family. ADAMTS family members share several distinct protein modules, including a propeptide region, a metalloproteinase domain, a disintegrin-like domain, and a thrombospondin type 1 (TS) motif. Individual members of this family differ in the number of C-terminal TS motifs, and some have unique C-terminal domains. The protein encoded by this gene has a high sequence similarity to the proteins encoded by ADAMTS1 and ADAMTS8. [provided by RefSeq, Jul 2008] (NCBI Entrez Gene Database, 170689)

Genes (2):
- B3GLCT (beta 3-glucosyltransferase)
- POFUT2 (protein O-fucosyltransferase 2)

Link: http://www.ncbi.nlm.nih.gov/gene/170689
